epinephrine secretion
Homo sapiens, Gene Ontology annotations

The regulated release of epinephrine by a cell. Epinephrine is a catecholamine hormone secreted by the adrenal medulla and a neurotransmitter, released by certain neurons and active in the central nervous system.

Identifier: GO:0048242
Synonyms: adrenaline secretion
Parent terms: is a catecholamine secretion
Aspect: biological process
Evidence codes: IBA biological aspect of ancestor

Genes annotated directly (1):
- VIP (vasoactive intestinal peptide): involved in, IBA
